Organism: Homo sapiens
Source: ChEA3, ARCHS4 co-expression library
Content: the 300 genes whose expression follows the factor's most closely across public RNA-seq samples

Co-expressed genes (300):
MYF6, MYOZ1, MYBPC1, ASB5, MYOT, SLN, CACNA1S, TNNI2, AMPD1, SYPL2, TMOD4, CASQ1, PYGM, TNNC2, TNNT1, KLHL41, ANKRD23, MYLK2, MYBPC2, ENO3, TNNT3, KLHL38, SCN4A, MYL1, SGCA,
STAC3, TXLNB, COX6A2, SMTNL1, CACNG1, DUSP13B, TPM2, ACTA1, ASB10, RPL3L, MYPN, CKM, DHRS7C, RYR1, FITM1, PDLIM3, FBP2, MYH2, PRKAG3, FHL3, TRIM54, VGLL2, ATP2A1, SMCO1, PPP1R3A,
ADSS1, HJV, LMOD2, PGAM2, JPH2, SMTNL2, MYL11, MB, CAV3, TRDN, MYADML2, TCAP, PERM1, UCP3, TMEM38A, FHL1, MYO18B, RBM24, NRAP, KLHL40, SRL, APOBEC2, SEMA6C, LDB3, NEB,
ACTN2, SMPX, PPP1R3C, JPH1, DUSP29, NEXN, LRRC39, TNNI1, LRRC30, ACTN3, CMYA5, KLHL31, RAPSN, USP13, TNNC1, TCEA3, DCAF6, SIX4, MYH1, OBSCN, SPEG, CACNG6, NT5C1A, MYOZ3, XIRP2,
CLCN1, CKMT2, KCNJ12, LRRC14B, PFKFB1, CORO6, SGCG, FBXO40, COQ8A, SVIL, MYOM1, MEOX2, ASB2, PLPP7, PACSIN3, PGM1, TTN, MYOM2, UNC45B, KBTBD13, MYOM3, CFL2, SMYD1, MUSTN1, SH3BGR,
ABRA, CSRP3, AGL, STYXL2, SYNPO2, HSPB6, COX7A1, CALML6, TBX15, PHKA1, MYH7, LRRC20, LRRC2, MSS51, TRIM55, ANKRD2, ALPK3, SHISA4, SYNPO, SGCD, FXYD1, ZNF106, CA3, DKK2, IP6K3,
KIF1C, LBX1, PEBP4, DES, TACC2, CAV1, CLTCL1, TRIM63, SYNPO2L, PFKM, ADPRHL1, SETD7, HOXD12, CLIC5, YBX3, MYL3, IDI2, MYL2, RTN2, FYCO1, TMEM52, DYRK1B, CAPN3, SSPN, NFE2L1,
ART1, SIX2, AMOTL1, HOXC10, TGFB2, LRRC17, HSPB2, TEAD1, PDE4DIP, GPD1L, ASB12, AK1, SLC25A4, FZD1, WIF1, EGFLAM, LMCD1, DDR2, DDIT4L, GYS1, CACNB1, POPDC3, PPP1R1A, CIMIP2B, PALLD,
KLHL30, CHRNA1, SRPK3, ASB15, CAP2, RPL7P3, LMO7, MAPK12, YIPF7, MACROD1, MAST2, PRKAA2, FBXO32, LGALS1, ATP2A2, SNTA1, KLHL34, KBTBD12, PRSS23, EPS8, STBD1, OPTN, CAVIN3, GAMT, TRIP10,
PPP2R3A, ZBTB47, MAP4, ADAMTSL1, MAMSTR, DUSP26, PLCD4, NFIC, ANXA2, CYB5R1, NFIX, BTBD1, KIF13A, S100A1, PARVA, PDLIM5, FAM114A1, FNDC5, ART3, HSPB8, CD59, TMEM233, MSRB3, FILIP1L, HSPB3,
RAD23A, HRC, HSPB7, HDLBP, SAMD4A, GPX8, EDNRA, PRRX1, FLNC, COL5A2, PTP4A3, EHD2, BIN1, EYA4, HOXA10, CHRND, PDLIM7, WNT9A, HOXD10, DVL1, RHOBTB1, FBN1, CACNA2D1, UBR3, CAVIN1,
FRMD6, SYNM, LAMB2, PALMD, ZNF703, CDC50B, CAPN2, PKIA, PTPN14, SLC20A2, PRKACA, NMRK2, LAMC1, IGFBP6, PKDCC, CAND2, CDH13, ATP1B4, FSTL1, EFEMP2, PDGFC, PRKG1, ITGA7, NT5E, GPD1

Transcription factor: SIX1 (SIX homeobox 1)
